Compound: CHEMBL71917
Species: Homo sapiens
Database: DSigDB
Evidence: PubChem bioassay activity

Targets (2):
- MYC (MYC proto-oncogene, bHLH transcription factor)
- NFKB1 (nuclear factor kappa B subunit 1)
